Organism: Drosophila melanogaster
Source: Gene Ontology annotations
Aspect: biological process
Evidence codes: IBA biological aspect of ancestor; IDA direct assay; IEA electronic annotation; IEP expression pattern; IGI genetic interaction; IMP mutant phenotype; IPI physical interaction; ISS sequence or structural similarity; NAS non-traceable author statement; TAS traceable author statement

Genes annotated directly (266):
- abd-A: involved in, IMP PMID:14507783; IDA PMID:28715417
- Abd-B: involved in, IDA PMID:16814723; IMP PMID:22005458
- acj6: involved in, IDA PMID:12097480; IEA
- Adf1: involved in, IDA PMID:3159479
- akirin: involved in, IMP PMID:25180232; IMP PMID:32950464; IBA
- aly: involved in, IMP PMID:17360778; NAS PMID:17403774; IMP PMID:21570388
- Antp: involved in, IMP PMID:11262224
- ap (apterous): involved in, IGI with Chi PMID:10751171; IDA PMID:9806924
- apt (apontic): involved in, IDA PMID:12506002; IDA PMID:28963499
- ara: involved in, IMP PMID:8620542
- arm: involved in, IDA PMID:10952315; IDA PMID:12556495; IDA PMID:15043810; IDA PMID:21471006; 4 more
- Art4: involved in, IDA PMID:18695041
- Asciz: involved in, IMP PMID:24336747; IEA
- ase: involved in, IMP PMID:8565819; IBA
- ash2: involved in, NAS PMID:23166019; IMP (has input br; has input Eip75B; occurs in arthropod fat body; happens during instar larval development; has input trr) PMID:23197473
- Asx: involved in, NAS PMID:20436459; IBA
- ATbp: involved in, IDA PMID:11841500
- Atf-2: involved in, IDA PMID:15788564; IDA PMID:17314398
- ato (atonal): involved in, IEP PMID:15485919; IBA
- Axud1: involved in, ISS PMID:17726538
- bap: involved in, IMP PMID:12175492; IMP PMID:28369060
- bcd (bicoid): involved in, IDA PMID:12808087; IDA PMID:9449676; IEA
- bigmax: involved in, IMP PMID:28132818
- bin: involved in, IMP PMID:28369060
- br: involved in, IMP PMID:12970673; IMP PMID:8954742
- Brms1: involved in, IMP PMID:24976121
- bs: involved in, IDA PMID:15314239; IDA (has input shot; part of branching involved in open tracheal system development) PMID:33112231; IEA; IBA
- btd: involved in, IDA PMID:10220418; IDA PMID:8259212
- byn: involved in, IDA PMID:11850413
- cad: involved in, IDA PMID:12466526; IDA PMID:20457811; IMP PMID:9609826
- Caf1-55: involved in, NAS PMID:17403774; NAS PMID:28522430
- caly: involved in, NAS PMID:20436459
- Camta: involved in, IDA PMID:11925432; IDA PMID:17537720
- caup: involved in, ISS PMID:8620542
- Cdk12: involved in, IDA PMID:20952539
- Cdk9: involved in, IMP PMID:25197089
- Cf2: involved in, IDA (has input mir-276a; part of regulation of circadian rhythm) PMID:27162360
- CG10887: involved in, IMP PMID:39332828
- CG12674 (uncharacterized protein): involved in, IMP PMID:39332828
- CG15715: involved in, IMP PMID:41298547
- CG1603: involved in, IMP (has input rl) PMID:24643257; IDA PMID:38769058; ISS
- CG17801: involved in, IDA PMID:39772737
- CG18081: involved in, IMP PMID:41298547
- CG33557: involved in, IDA PMID:39312662
- CG42830: involved in, ISS; IBA
- CG5808: involved in, IMP PMID:40384934
- CG9899: involved in, IMP PMID:39332828; ISS
- Chi: involved in, IGI with ap PMID:10751171; IGI with tup PMID:28296185; NAS PMID:28296634; IBA
- chm: involved in, IDA PMID:16391236
- chn: involved in, IMP PMID:15703278
- ci: involved in, IMP PMID:10102270; IGI with nej PMID:10669739; IMP PMID:10669739; IDA (part of smoothened signaling pathway) PMID:24413177; 2 more
- Clamp: involved in, IDA (has input FB:FBgn0001199; has input FB:FBgn0001200) PMID:28838946
- Clk: involved in, NAS PMID:11178250; TAS PMID:12486701; IDA PMID:17578907; IDA PMID:29174887; 1 more
- cnc: involved in, IDA PMID:10952900; IMP PMID:25931115
- comr (cookie monster): involved in, IMP PMID:12490562; NAS PMID:17403774
- crc: involved in, IMP PMID:16651547; IMP PMID:22912598
- CrebA: involved in, IDA PMID:1508208
- CrebB: involved in, IMP PMID:14507783
- Crtc: involved in, IMP PMID:39093699; IBA
- CtBP: involved in, IMP PMID:21468031
- cyc (cycle): involved in, TAS PMID:12486701; IEA
- D: involved in, IDA PMID:15790965; IBA
- da: involved in, IMP (has input rho) PMID:26417727; IMP PMID:8565819
- dar1: involved in, IMP PMID:26490864
- Dfd: involved in, IDA PMID:12202035; IDA PMID:20634319; IDA PMID:9878063; IBA
- dgt1: involved in, IDA PMID:22723752
- Dif (Dorsal-related immunity factor): involved in, IDA PMID:12230549; IDA PMID:12556495; IDA (has input Drs; part of Toll signaling pathway; has input Mtk; part of Toll signaling pathway) PMID:34576280; IDA PMID:7479760; 2 more
- dimm: involved in, IMP PMID:16651547; IBA
- disco: involved in, IDA PMID:10525342
- dl: involved in, IDA PMID:12748300; IDA (has input Drs; part of Toll signaling pathway; has input Mtk; part of Toll signaling pathway) PMID:34576280; IDA PMID:36516751; IDA PMID:7479760; 4 more
- Dlip3 (Dorsal interacting protein 3): involved in, IDA PMID:12459265
- Doc1: involved in, IMP PMID:16221729
- Doc2: involved in, IDA PMID:15870289; IMP PMID:16221729
- Doc3: involved in, IMP PMID:16221729
- Dpy-30L1: involved in, NAS PMID:23166019
- dsx: involved in, TAS PMID:12350340
- dysf: involved in, IDA PMID:17628356; IEA
- E(bx): involved in, IGI with EcR PMID:16264191; IEA
- e(y)2 (enhancer of yellow 2): involved in, IMP PMID:18034162; NAS PMID:33602059
- E2f1: involved in, IDA PMID:39514671; IDA PMID:8114698; IDA PMID:9792788
- ebd1: involved in, IDA PMID:21399610
- EcR (Ecdysone receptor): involved in, IMP PMID:22912598; IMP (has input FB:FBgn0087003) PMID:25344753; IGI with Sgs4 PMID:7882975; IBA
- Eip74EF: involved in, IMP PMID:8557043; IEA
- en: involved in, IMP PMID:18718937
- enok: involved in, IMP (has input rhi) PMID:33524038
- esg: involved in, IMP PMID:10562554; IMP PMID:9012491; IEA
- Ets97D: involved in, IMP PMID:19910925; IEA
- eve: involved in, IEP PMID:12482712
- exd: involved in, IDA PMID:20634319; IDA PMID:28715417; IMP PMID:9405369; IBA
- ey: involved in, IDA PMID:15790965; IDA PMID:15973436; IMP PMID:18852455; IEA
- eya: involved in, IPI with so PMID:16125693; IMP PMID:26980695
- Fip1: involved in, IMP (has input rl) PMID:24643257
- fkh (fork head): involved in, IDA PMID:16914497
- foxo: involved in, IDA PMID:12893776; IDA PMID:18177722; IDA PMID:19651894; IMP PMID:20888228; 3 more
- ftz: involved in, IDA PMID:10381570
- ftz-f1: involved in, IMP PMID:21832074
- GATAe: involved in, IMP PMID:15680371; IMP PMID:16914392; IMP PMID:17032752; IBA
- gce (germ cell-expressed bHLH-PAS): involved in, IMP PMID:21832074; IDA PMID:30455350; IEA
- gcm: involved in, IMP PMID:28051179; IMP PMID:7553843; IEA
- gfzf (GST-containing FLYWCH zinc-finger protein): involved in, IDA PMID:29158293
- gl: involved in, IMP PMID:14597205; IMP PMID:27723419
- grau: involved in, IMP PMID:10683177
- grh: involved in, IEP PMID:10373509
- H15: involved in, IDA PMID:19088087
- hb: involved in, IDA PMID:1671661; IMP PMID:7555732
- Hel89B: involved in, IMP PMID:16200050; IMP PMID:18703680
- her: involved in, TAS PMID:12350340
- HGTX: involved in, IDA PMID:19232326
- Hinfp: involved in, IMP (has input FB:FBgn0001195) PMID:34620709
- HLH54F: involved in, IMP PMID:20736287
- HP1c: involved in, IMP PMID:18981478
- Hr3: involved in, IDA PMID:9165123
- Hr51: involved in, IBA; IEA
- Hsf: involved in, IDA PMID:12556495
- hth: involved in, IMP PMID:14507783; IMP (has input mir-ban; positively regulates cell proliferation involved in compound eye morphogenesis) PMID:19762509; IDA PMID:20634319; IDA PMID:28715417; 1 more
- htk: involved in, IMP PMID:31142544
- hyx: involved in, IMP PMID:19368795
- Iswi: involved in, IMP PMID:16141224; IGI with EcR PMID:16264191; IBA; IEA
- jing: involved in, IMP PMID:21061018
- Jra: involved in, IDA PMID:2116361; IBA
- kay: involved in, IDA PMID:2116361
- Kdm5: involved in, IMP PMID:26673323
- key (kenny): involved in, IMP PMID:25180232
- kn: involved in, IMP PMID:17825045
- l(1)sc: involved in, IMP PMID:8565819; IBA; IEA
- lab: involved in, IMP PMID:9405369
- lgs: involved in, IGI with arm PMID:16005293; NAS PMID:28296634
- lilli: involved in, IGI with Su(Tpl) PMID:28350987; IMP PMID:28350987
- lin: involved in, IMP PMID:9477325
- lin-52: involved in, NAS PMID:28522430
- lmd: involved in, IMP PMID:11714674; IBA
- lncRNA:CR33942: involved in, IDA (has input DptA; part of positive regulation of peptidoglycan recognition protein signaling pathway; has input AttA; part of positive regulation of peptidoglycan recognition protein signaling pathway) PMID:35720331
- lncRNA:CRG: involved in, IMP PMID:23074190
- lok: involved in, IMP PMID:12172011
- lolal: involved in, IMP (has input dpp) PMID:27401231
- Lpt: involved in, NAS PMID:23166019; IMP PMID:23707261; IBA
- lz: involved in, IMP PMID:15879554; IMP PMID:28742844; IGI with Bar PMID:8675007
- M1BP: involved in, IDA PMID:29158293; IEA
- Mad: involved in, IDA PMID:11071761; IDA PMID:11306550; IMP PMID:14507783; IDA PMID:20010841; 3 more
- maf-S: involved in, IDA PMID:10952900
- mam: involved in, IDA PMID:11390662; IEA
- mask: involved in, IGI with yki PMID:23333314; IGI with yki PMID:23333315
- MBD-R2: involved in, IMP PMID:20620954
- mbf1 (multiprotein bridging factor 1): involved in, IDA PMID:12506002
- Med: involved in, IDA PMID:10320478; IDA PMID:11071761; IDA PMID:20010841; IMP PMID:9694800
- MED1: involved in, IGI with ac, pnr, da PMID:30670567; IEA
- MED17: involved in, IMP PMID:12556495
- MED19: involved in, IMP PMID:24786462; IBA
- Mef2: involved in, IMP PMID:25747460; IEA; IBA
- Met: involved in, IDA PMID:15720391; IMP PMID:21832074; IEA
- Mgtor (Megator): involved in, IMP PMID:20174442
- mid: involved in, IDA PMID:19088087
- mip120: involved in, NAS PMID:28522430
- mip130: involved in, NAS PMID:28522430
- mip40: involved in, NAS PMID:17403774; NAS PMID:28522430
- Mitf: involved in, IDA PMID:38776620
- mle: involved in, IMP PMID:18360693; IBA
- Mrtf: involved in, IDA PMID:15314239; IBA; IEA
- MTF-1 (Metal response element-binding Transcription Factor-1): involved in, IDA PMID:16751183
- mu2: involved in, IGI with UniProtKB:P10275 PMID:25934801
- Myb: involved in, IMP PMID:11847115; NAS PMID:28522430; IBA
- Myc: involved in, IMP PMID:17898168; IMP PMID:25858587; IDA (has input mir-277; part of negative regulation of peptidoglycan recognition protein signaling pathway) PMID:32810129
- Myd88: involved in, IMP PMID:25180232
- N: involved in, IGI with Su(H) PMID:11166182; IDA PMID:11390662; IDA PMID:12556495; IEA
- NC2alpha: involved in, IDA PMID:11062130; IMP PMID:18703680
- NC2beta (Negative Cofactor 2beta): involved in, IDA PMID:11062130; IMP PMID:18703680
- Ncoa6 (Nuclear receptor coactivator 6): involved in, NAS PMID:23166019; IDA PMID:25017066; IDA PMID:25027438
- nej: involved in, IGI with ci PMID:10669739; IMP PMID:10669739; IBA; IEA
- NELF-B: involved in, IMP PMID:18628398
- Nelf-E: involved in, IMP PMID:18628398
- NSD (Nuclear receptor binding SET domain protein): involved in, IDA PMID:37176149
- nsl1: involved in, IDA PMID:22723752; IMP PMID:32382029
- Nup153: involved in, IMP PMID:20174442
- Nup50: involved in, IMP PMID:20144760
- Nup98-96: involved in, IMP PMID:20144760; IMP PMID:20144761; IMP PMID:25197089; IMP PMID:25310983
- Nurf-38: involved in, IGI with EcR PMID:16264191
- oc: involved in, IDA PMID:20667913; IDA PMID:9449676; IEA
- odd: involved in, IDA PMID:9806933
- onecut: involved in, IDA PMID:11025207
- opa: involved in, IMP PMID:28369060; IBA
- org-1: involved in, IDA PMID:15582779; IDA PMID:19088087
- ouib (ouija board): involved in, IMP PMID:26658797; IEA
- ovo: involved in, IMP PMID:10648246; IMP PMID:20152178; IMP PMID:20647469; IMP PMID:30504772
- p53: involved in, IMP PMID:12172011; IMP PMID:17686972; IBA
- Pa1: involved in, NAS PMID:23166019
- pan: involved in, IDA PMID:11076769; IEP PMID:12482712; IDA PMID:15043810; NAS PMID:28296634; 2 more
- PCID2 (PCI domain-containing protein 2): involved in, NAS PMID:33602059
- pnr: involved in, IGI with ac, da PMID:30670567; IDA PMID:9367990; IBA
- pnt: involved in, IMP PMID:12175485; IMP (has input stg) PMID:12447387; IDA PMID:12874129; IDA PMID:15511639; 4 more
- Pph13: involved in, IDA (part of photoreceptor cell differentiation) PMID:12900454; IDA PMID:20667913
- prd: involved in, IDA PMID:10885752
- pros: involved in, IDA PMID:9380747; IEA
- Ptip: involved in, NAS PMID:23166019
- pygo: involved in, IMP PMID:11988739; IDA PMID:15043810; IGI with arm PMID:16005293; NAS PMID:28296634
- Rbbp5: involved in, NAS PMID:23166019
- Rcd1: involved in, IMP PMID:20620954; IMP PMID:32382029; IBA
- Rcd5: involved in, IMP PMID:20620954; IBA
- Rel: involved in, IDA PMID:19497884; IMP PMID:24010524; IMP PMID:25180232; IDA PMID:35720331; 5 more
- rhi: involved in, IMP PMID:28847004
- ro: involved in, IMP PMID:7833288
- row: involved in, IMP PMID:18981478
- Rtf1: involved in, IMP PMID:16882721
- run: involved in, IDA PMID:9834198
- Saf6: involved in, IMP PMID:20008933
- sage: involved in, IDA PMID:16914497
- sc: involved in, IDA PMID:28428611; IMP PMID:8565819; IBA; IEA
- Scr: involved in, IDA PMID:20634319; IMP PMID:8951796; IBA
- sd: involved in, IDA PMID:25027438; IDA PMID:26824654; IMP (has input Ilp8) PMID:27874005; IGI with vg PMID:9869643; 1 more
- Sec13: involved in, IMP PMID:20144761
- Sem1 (Suppressor of exocyst mutations 1): involved in, NAS PMID:33602059
- shn: involved in, IDA PMID:11071761; IMP PMID:11071762; IMP (part of BMP signaling pathway) PMID:11290303; IDA (part of BMP signaling pathway) PMID:17008448
- sim: involved in, IDA PMID:9284047; IEA
- sima: involved in, IMP PMID:12215541; IMP PMID:16278294; IEA
- sisA: involved in, IMP PMID:8370520
- sisRNA:4: involved in, IMP (has input dpn) PMID:28343963
- slbo: involved in, IMP PMID:7671793
- Smox: involved in, IDA PMID:10320478; IBA; IEA
- sna: involved in, IMP PMID:10562554; IEA
- SNCF (SoxNeuro Co-Factor): involved in, IDA PMID:14597169
- sno: involved in, IMP PMID:9171377
- so: involved in, IMP PMID:14597205; IDA PMID:16125693
- sob: involved in, ISS PMID:8878683
- SoxN: involved in, IDA PMID:15790965; IBA
- Spt5: involved in, IMP PMID:15380072; ISS
- srl: involved in, IMP PMID:19910925; IBA
- srp: involved in, IDA PMID:34860835; IBA
- Sry-delta: involved in, IDA PMID:9858707
- Ssdp (Sequence-specific single-stranded DNA-binding protein): involved in, NAS PMID:28296634; IBA
- Su(H): involved in, IGI with N PMID:11166182; IDA PMID:11390662; IGI with N (has input dpn; part of Notch signaling pathway) PMID:21262215; IMP PMID:25329825; 1 more
- Su(var)205: involved in, IMP (has input Hsp83; part of cellular response to heat) PMID:20889714
- sv: involved in, IDA PMID:15790965
- Taf3: involved in, IGI with Trl PMID:18367161; IMP PMID:18367161; IBA
- tai: involved in, IBA; IEA
- tap (target of Poxn): involved in, IDA PMID:39312662; IBA
- TfAP-2: involved in, IDA PMID:9788434; IBA
- tgo: involved in, IMP PMID:16278294; IDA PMID:17628356; IMP PMID:21061019; IEA
- tin: involved in, IEP PMID:12482712; IDA PMID:15870289; IMP PMID:9694800
- tj: involved in, IMP PMID:23720044
- Tl: involved in, IMP PMID:25180232
- tll: involved in, IMP PMID:7555732; IBA
- tomb: involved in, IMP PMID:17360778; NAS PMID:17403774
- topi: involved in, IMP PMID:17360778; NAS PMID:17403774
- tou: involved in, IMP PMID:16141224
- toy: involved in, IDA PMID:15790965; IEA
- TP53INP: involved in, IDA PMID:20888228
- trh (trachealess): involved in, IMP PMID:21061019; IEA
- Trl: involved in, IGI with Taf3 PMID:18367161; IMP PMID:18367161; IMP PMID:27468311
- trr: involved in, NAS PMID:23166019; IDA PMID:25017066; IBA
- trx: involved in, IMP PMID:25310983
- tsh: involved in, IMP (has input mir-ban; positively regulates cell proliferation involved in compound eye morphogenesis) PMID:19762509
- ttk (tramtrack): involved in, IDA PMID:10381570
- tup: involved in, IDA PMID:17371844; IGI with Chi PMID:28296185; IEA; IBA
- twi: involved in, IDA PMID:10490660; IDA PMID:9362473
- Utx: involved in, NAS PMID:23166019
- vg (vestigial): involved in, IMP PMID:9869643
- vnd: involved in, IDA PMID:17360441
- vvl: involved in, IDA PMID:19232522; IDA PMID:20457811; IMP PMID:9012536; IEA
- Wbp2: involved in, IDA PMID:21311569; IPI with yki PMID:21311569
- wda: involved in, IMP PMID:20008933
- wds: involved in, NAS PMID:23166019
- woc: involved in, IMP PMID:18981478
- wor: involved in, IMP PMID:10562554; IEA
- Xbp1: involved in, IDA (part of endoplasmic reticulum unfolded protein response) PMID:17266933
- xmas: involved in, IMP PMID:18034162; NAS PMID:33602059
- yki: involved in, IMP PMID:16096061; IDA PMID:16341207; IMP PMID:18313299; IDA PMID:19733165; 7 more
- zen: involved in, IDA PMID:9053307; IEA

Genes annotated directly: involved in, IBA (55):
ac, amos, Atac3, brm, Bx, cas, cato, CG10555, CG11350, CG11584, CG11585, CG13001, CG13300, CG13609, CG1368, CG2113, CG2962, CG31626, CG32564, CG32603, CG34205, CG34386, CG3630, CG43058, CG5708,
CG7065, CG7512, CycC, CycK, CycT, dgrn, Eip75B, Etl1, GATAd, Gcn5, grn, Hr96, IKKbeta, kto, Lpin, Max, MED25, Muc91C, net, Oli, skd, Sox14, Sox15, Sox21a, Sox21b,
sug, Tet, tx, ush, usp

Genes annotated directly: involved in, IEA (52):
achi, btn, CG10348, CG10431, CG10462, CG12071, CG12605, CG14667, CG14710, CG1602, CG1647, CG1663, CG17328, CG17385, CG17806, CG2129, CG3032, CG31365, CG32767, CG4374, CG6689, CG7101, CG8089, dmrt11E, dmrt93B,
dmrt99B, erm, gcm2, gem, ham, HLH4C, Kah, Nf-YB, nub, pad, Paris, pdm2, pdm3, Pdp1, peb, ranshi, repo, Rx, scrt, sens, SREBP, ss, Stat92E, vis, zen2,
ZIPIC, zld

Genes annotated directly: involved in, ISS (20):
- Wdr92 (WD repeat domain 92)
- CG10543 (uncharacterized protein)
- bowl (brother of odd with entrails limited)
- CG12769 (uncharacterized protein)
- Ctr9 (Ctr9)
- CG3281 (uncharacterized protein)
- CG8312 (uncharacterized protein)
- Klf15 (Kruppel-like factor 15)
- CG31008 (uncharacterized protein)
- indra (indra)
- CG5245 (uncharacterized protein)
- e(y)2b (enhancer of yellow 2b)
- ich (ichor)
- drm (drumstick)
- Hr38 (Hormone receptor-like in 38)
- spt4 (spt4)
- CG15269 (uncharacterized protein)
- CG4496 (uncharacterized protein)
- CG11247 (uncharacterized protein)
- CG12054 (uncharacterized protein)

Complexes and other annotated entities (7):
- CSL-Notch-Mastermind transcriptional activation complex: involved in, IEA
- Histone-lysine N-methyltransferase/demethylase TRR complex: involved in, NAS PMID:23166019
- Myb-MuvB transcriptional activation complex: involved in, NAS PMID:28522430
- Polycomb repressive deubiquitinase complex: involved in, NAS PMID:20436459
- Testis-specific meiotic arrest complex: involved in, NAS PMID:17403774
- TREX-2 transcription-export complex: involved in, NAS PMID:33602059
- Wnt enhanceosome complex: involved in, NAS PMID:28296634

Further genes annotated to more specific terms (21):
CG6220, cuff, Eaf, fs(1)h, Hand, Hcf, Ice1, Ice2, MED16, MED18, MED24, MED7, Mnn1, Rpt4, Rpt4R, Sbf, Ssb-c31a, Su(Tpl), TfIIA-L, TfIIA-S, TfIIFalpha

GO term: positive regulation of transcription by RNA polymerase II
Any process that activates or increases the frequency, rate or extent of transcription from an RNA polymerase II promoter.
Identifier: GO:0045944
Synonyms: activation of transcription from RNA polymerase II promoter; positive regulation of transcription from Pol II promoter; positive regulation of transcription from RNA polymerase II promoter; stimulation of transcription from RNA polymerase II promoter; up regulation of transcription from RNA polymerase II promoter; up-regulation of transcription from RNA polymerase II promoter
Parent terms: is a regulation of transcription by RNA polymerase II; is a positive regulation of DNA-templated transcription
Regulates: positively regulates transcription by RNA polymerase II
Child terms with annotated genes: positive regulation of transcription elongation by RNA polymerase II (20); positive regulation of transcription initiation by RNA polymerase II (11); positive regulation of snRNA transcription by RNA polymerase II (6)
